Organism: Schizosaccharomyces pombe
Source: PomBase single-locus phenotype annotations

Genes whose perturbation gives this phenotype (5):
- syj1 (inositol-1,4,5-trisphosphate 5-phosphatase 1): syj1-E597Q (amino_acid_mutation, Not assayed or wild type, Enzyme assay data) PMID:15316017; syj1-E597A (amino_acid_mutation, Not assayed or wild type, Enzyme assay data) PMID:15316017
- rrp6 (exosome 3'-5' exoribonuclease subunit Rrp6): rrp6delta (deletion, Enzyme assay data) PMID:24493644
- clp1: clp1-7A (amino_acid_mutation, Not assayed or wild type, Enzyme assay data) PMID:18951025
- asp1 (inositol hexakisphosphate kinase/inositol pyrophosphate synthase): asp1delta (deletion, Substance quantification) PMID:21169418
- fcp1: fcp1-H177A (amino_acid_mutation, Not assayed or wild type, Enzyme assay data) PMID:12556522; fcp1-D172E (amino_acid_mutation, Not assayed or wild type, Enzyme assay data) PMID:11934898; fcp1-R267A (amino_acid_mutation, Not assayed or wild type, Enzyme assay data) PMID:12556522; 8 more

Further genes annotated to more specific terms (12):
pho1, ctf1, gpa2, ryh1, met16, ypa1, spc2, pka1, vph2, snf5, pho7, dri1

Phenotype: decreased phosphatase activity
A molecular function phenotype in which the observed rate of a phosphatase activity is decreased.
Identifier: FYPO:0004304
Synonyms: reduced phosphatase activity
Parent terms: is a decreased catalytic activity; is a abnormal phosphatase activity
Child terms with annotated genes: decreased phosphatase activity during cellular response to phosphate starvation (12); decreased phosphatase activity during cellular response to adenine starvation (8)
